Relations of Homo sapiens RSPH3 in curated interaction databases, through Pathway Commons

RSPH3 interacts with APP (BioGRID) [PMID 21832049]; DPY30 (IntAct/BioGRID) [PMID 32296183]; FAM124B (IntAct/BioGRID) [PMID 32296183]; HNF4A (BIND) [PMID 14988562]; HSPB1 (IntAct/BioGRID) [PMID 25277244]; MLH1 (IntAct/BioGRID) [PMID 32296183]; PRKAR1A (IntAct/BioGRID) [PMID 32296183]; ROPN1L (IntAct/BioGRID) [PMID 25416956, 31515488, 32296183]; RSPH14 (IntAct/BioGRID) [PMID 32296183].
RSPH3 is in a complex with CFAP206 (IntAct) [PMID 14681455, 23993197, 25473808, 33852348, 34871179, 36355624 and 1 more]; CYB5D1 (IntAct) [PMID 14681455, 23993197, 25473808, 33852348, 34871179, 36355624 and 1 more]; DNAJB13 (IntAct) [PMID 14681455, 23993197, 25473808, 33852348, 34871179, 36355624 and 1 more]; DYDC1 (IntAct) [PMID 14681455, 23993197, 25473808, 33852348, 34871179, 36355624 and 1 more]; DYNLL2 (IntAct) [PMID 14681455, 23993197, 25473808, 33852348, 34871179, 36355624 and 1 more]; IQUB (IntAct) [PMID 14681455, 23993197, 25473808, 33852348, 34871179, 36355624 and 1 more]; NME5 (IntAct) [PMID 14681455, 23993197, 25473808, 33852348, 34871179, 36355624 and 1 more]; ROPN1L (IntAct) [PMID 14681455, 23993197, 25473808, 33852348, 34871179, 36355624 and 1 more]; RSPH1 (IntAct) [PMID 14681455, 23993197, 25473808, 33852348, 34871179, 36355624 and 1 more]; RSPH14 (IntAct) [PMID 14681455, 23993197, 25473808, 33852348, 34871179, 36355624 and 1 more]; RSPH4A (IntAct) [PMID 14681455, 23993197, 25473808, 33852348, 34871179, 36417862]; RSPH6A (IntAct) [PMID 14681455, 23993197, 25473808, 33852348, 34871179, 36355624 and 1 more]; RSPH9 (IntAct) [PMID 14681455, 23993197, 25473808, 33852348, 34871179, 36355624 and 1 more].